# sex organ

Organism: Caenorhabditis elegans
Source: WormEnrichr library Anatomy AutoRIF
Set type: genes linked to the term through PubMed papers that mention both

Genes (22):
- cdc-48.1 (Transitional endoplasmic reticulum ATPase homolog 1)
- cyb-3 (G2/mitotic-specific cyclin-B3)
- egl-15 (Myoblast growth factor receptor egl-15;receptor protein-tyrosine kinase)
- F15E6.3 (Glycine-rich cell wall structural protein)
- fem-1 (Sex-determining protein fem-1)
- fem-3 (Sex-determination protein fem-3)
- fox-1 (Sex determination protein fox-1)
- gap-1 (C2 domain-containing protein;GTPase Activating Protein family;Ras GTPase-activating protein gap-1)
- gap-2 (Ras GTPase-activating protein gap-2)
- gap-3 (Ras-GAP domain-containing protein;SH2 domain-containing protein)
- ina-1 (Integrin alpha ina-1)
- let-60 (Ras protein let-60)
- lig-4 (DNA ligase IV)
- nhr-6 (Nuclear hormone receptor family member nhr-6)
- pac-1 (GTPase-activating protein pac-1;PH domain-containing protein;Rho-GAP domain-containing protein)
- pat-2 (Integrin alpha pat-2)
- puf-8 (PUM-HD domain-containing protein)
- rme-2 (EGF-like domain-containing protein)
- sup-12 (RRM domain-containing protein)
- unc-103 (Cyclic nucleotide-binding domain-containing protein;Potassium voltage-gated channel unc-103)
- vab-3 (Paired box protein 6 homolog)
- zen-4 (Kinesin-like protein)
